Gene set: Gastritis, Hypertrophic
Species: Homo sapiens
Database: Harmonizome dataset DisGeNET Gene-Disease Associations
Link: https://www.disgenet.org/browser/0/1/0/C0017155
Set type: disease
Association: gene-disease associations curated from genetic association studies
Measurement: genetic association by data aggregation from genome-wide association and other genetic association studies

Genes (8):
KCNQ1, TGFA, RUNX3, MIB2, PDX1, RAG2, HGF, SMAD4
